Transcription factor: TIGD2 (tigger transposable element derived 2)
Species: Homo sapiens
Database: ChEA3 tissue library, retina
Content: genes co-expressed with the factor in samples of this tissue

Co-expressed genes (299):
IFT70B, ARHGAP42, ABHD13, CCDC121, ORC3, CREBL2, PRMT9, MPC1, CCDC126, ZBTB6, EBAG9, NME5, SLC16A1, CLCN3, DYNC2LI1, MORN2, ARV1, KBTBD7, LMBRD1, SLC27A6, ETFRF1, SETDB2, CAPN7, NUDT12, PPP1R42,
SLC40A1, ATAD1, LYPLAL1, CCDC110, HELQ, CGRRF1, TMCO1, GPR180, KBTBD3, PAFAH2, RP11-724O16.1, RANBP6, CTBS, RBMXL1, SCAMP1, PEX7, MATCAP2, AP5M1, MAP9, USP38, MRPL50, UNC50, SLC6A15, PJA2, ZNF853,
CDC37L1, RCHY1, RHCE, GIN1, METTL18, GEMIN8P4, TRIQK, SDHAF3, NFU1, ATP8A1, RASGRF2, LYSET, TATDN3, RMND5A, SLC30A5, NOAZFP, LRRC43, METTL14, C1GALT1, COMMD2, THAP9, FBXL5, TMEM59, TRAM1L1, CREG1,
NMNAT3, SNX25, DCTN6, AASDH, IFT70A, SLC30A9, IFT88, OGDHL, RAB30, EPM2A, SARAF, ZBED8L, CLDN12, GFM1, RNF139, ZNF204P, ANKMY2, SEC62, PPP4R3B, EMC2, EAF2, KGD4, MAP4K3, TMEM167B, GOLGA7,
PLGRKT, TMEM86A, COQ10A, CLNS1A, IFT46, RNF11, SERINC1, RNF13, DESI2, CLYBL, OCIAD1, PCDHA12, CYB5R1, ZNF12, KDM4D, MED8, GON7, HSD17B8, KANK1, FAM8A1, FAM120AOS, GPR61, PDC, CAB39L, ABCD3,
TMEM135, LAMTOR3, WARS2, PIH1D2, CNIH1, ZNF879, ARB2A, GCLC, C3orf38, HS2ST1, NDUFC1, BMI1, CISD1, BRF2, ATP5F1C, CAMLG, PTEN, JMY, RP11-20I20.1, FASTKD2, RP11-848P1.7, PEX2, COMMD10, C3orf18, RAB4A,
ZNF721, ZNF658B, ANAPC13, GDPD5, KDM4C, MIOS, MED7, PTPN13, PEX3, LNX2, JKAMP, ZDBF2, UBL3, TMEM128, GTF2IRD1, UVRAG, EIF2A, STOX1, RAB28, THNSL1, ELMOD2, GPR27, CNOT7, CRADD, POT1,
PAQR9, DHX32, LTO1P1, CYP39A1, CTB-127M13.1, LZIC, PCDHA11, CARNMT1, AQP11, UQCRB, PREPL, MYBPHL, TIGD7, MMUT, ERLEC1, GPR62, LYRM1, USP30, CXorf58, SLC19A2, RASSF8, PLAAT1, DCP2, GTF2B, RP11-15J10.1,
RRAGD, EAPP, NDUFA5, ZBTB22, MANEA, FAM220A, FSTL5, ZNF14, INTS9, YEATS4, CDKN1B, PLPP6, UQCRC2, ZNF883, CAAP1, GDF11, TSPAN9, CCSAP, PNPLA8, IBTK, FASTKD1, ZNF189, ZNF502, NR1D2, LAPTM4B,
TMEM14B, SMIM30, UFSP2, HOOK1, CCDC181, MREG, AK8, CDADC1, HACL1, RWDD2A, IMPG2, DNAJB9, KLHDC1, DPY19L4, ARL6, PPARGC1A, AXIN2, ZNF672, ATG4C, KATNA1, TMEM216, PPP1R2, IFT57, ASB13, SPAG16,
STARD7, RNF14, TCAIM, OSCP1, SLC25A13, FEZ2, UBXN10, PIGM, TBC1D19, FNIP2, ZMYM5, TMEM244, MYNN, AKTIP, ADD3, ACRBP, VWA5A, THAP12, PARL, NOXRED1, ACTR10, ST6GALNAC2, ZFP2, RP11-379K17.5, PMS2,
BLZF1, WDR35, IFTAP, SMIM19, BTBD8, TDRD3, XPO4, ZKSCAN4, C2orf69, DUSP16, COPS4, RNF150, MTFR1, PPP2R5A, SESN3, TSPAN31, FAM161A, ABCG1, KLHL9, FAM53B, ACBD5, CUTC, TAF7, C8orf48
